# MECP2 (methyl-CpG binding protein 2)

Organism: Homo sapiens
Source: DoRothEA, low-confidence levels D and E
Confidence scale: A (highest, curated) to E (lowest, predicted from motifs or co-expression)

Confidence D, negative mode of regulation (6):
- IGFBP3 (insulin like growth factor binding protein 3)
- TFF1 (trefoil factor 1)
- ESR1 (estrogen receptor 1)
- GAD1 (glutamate decarboxylase 1)
- CCND1 (cyclin D1)
- RELN (reelin)

Confidence D, positive mode of regulation (5):
- ABCB1 (ATP binding cassette subfamily B member 1)
- ALOX5 (arachidonate 5-lipoxygenase)
- CDKL5 (cyclin dependent kinase like 5)
- DLX5 (distal-less homeobox 5)
- MGMT (O-6-methylguanine-DNA methyltransferase)
